GSTP1
Homo sapiens, Harmonizome dataset NURSA Protein-Protein Interactions

glutathione S-transferase pi 1. Glutathione S-transferases (GSTs) are a family of enzymes that play an important role in detoxification by catalyzing the conjugation of many hydrophobic and electrophilic compounds with reduced glutathione. Based on their biochemical, immunologic, and structural properties, the soluble GSTs are categorized into 4 main classes: alpha, mu, pi, and theta. This GST family member is a polymorphic gene encoding active, functionally different GSTP1 variant proteins that are thought to function in xenobiotic metabolism and play a role in susceptibility to cancer, and other diseases. [provided by RefSeq, Jul 2008] (NCBI Entrez Gene Database, 2950)

Link: http://www.ncbi.nlm.nih.gov/gene/2950
Set type: interacting protein
Association: protein-protein associations by co-occurrence of proteins in complexes recovered using IP-MS
Measurement: protein complex by immuno-precipitation followed by mass spectrometry

Genes (7):
SKP1, CUL1, SKP2, CDK5, TUBB2B, UBC, PRKAR2A
